Organism: Mus musculus
Source: Alliance of Genome Resources curated wild-type expression
Aspect: anatomical structure

Genes expressed here (8):
- Gata3 (GATA binding protein 3): (TS23, RNA in situ)
- Hoxc10 (homeobox C10): (TS23, RNA in situ) PMID:9510030
- Hoxc11 (homeobox C11): (TS23, RNA in situ) PMID:9510030
- Isl1 (ISL1 transcription factor, LIM/homeodomain): (TS23, RNA in situ)
- Kdm1a (lysine (K)-specific demethylase 1A): (TS24, RNA in situ); (TS23, RNA in situ); 4 more
- Klf7 (Kruppel-like transcription factor 7 (ubiquitous)): (TS23, RNA in situ)
- Ndrg4 (N-myc downstream regulated gene 4): (TS23, RNA in situ)
- Uchl1 (ubiquitin carboxy-terminal hydrolase L1): (TS26, immunohistochemistry)

Structure: nerve of pelvic urethra of male
Identifier: EMAPA:31565
Parent terms: is a nerve of urinary system; part of pelvic urethra of male; part of nerve of urethra
